# homodimer

Organism: Homo sapiens
Source: Harmonizome dataset GeneRIF Biological Term Annotations
Set type: biological term
Association: gene-biological term associations from literature-supported statements describing functions of genes
Measurement: association by literature curation

Genes (111):
ABCB9, ABCG2, AGER, AGT, AHRR, ALOX5AP, ALPL, ANXA5, AR, ARFIP2, ARL1, ATG14, BCL2L1, BECN1, BIRC5, BRAF, CCR5, CD28, CD3E, CD8A, CISD2, CLEC1B, CPSF6, CTBP1, CXCR4,
CYP3A4, DAO, DNAJB1, DYSF, EDN1, EDNRB, ERBB2, ERCC1, ERCC4, ESR1, EXOSC5, F11, F11R, F13B, F9, FLT4, GGH, GIMAP7, GTF2H5, HLA-B, HM13, HTR2C, ID2, IL10RA, IL2,
IL27, IL6ST, ITPA, JUN, KDM3A, KLK3, KLRK1, LIPG, MAFG, MAX, MIF4GD, MMP1, MMP25, MZF1, NFATC2, NFE2L2, NFKB1, NGF, NHERF1, NR1I2, NR3C1, NUDT21, PARK7, PAX5, PML,
POU1F1, PRDX5, PRKCA, PRLR, PTGS2, RAB34, RAB7A, RAD18, RELN, RETNLB, RILP, ROCK2, RPLP2, S100A13, S100A8, S100A9, SCAND1, SCTR, SEMA7A, SIRPB1, SLC16A2, SLC30A2, SOD1, STAT1, STAT3,
SULT1A1, TBXA2R, TJP2, TLR10, TLR2, TSHR, UBE2B, UVRAG, VDR, ZNF174, ZSCAN21
